Gene list: regulation of mRNA processing (GO:0050684)
Species: Caenorhabditis elegans
Database: WormEnrichr library GO Biological Process GeneRIF Predicted zscore
Set type: genes predicted for the term from their co-expression with genes already linked to it

Genes (200):
tftc-1, apc-17, F45F2.10, dock-11, fhip-1, sumv-1, csk-1, C01F1.6, scpr-1, klp-19, snrp-200, unc-71, M01B12.4, plx-1, taf-6.2, top-3B, hrde-1, pqn-59, par-4, adpr-1, lin-13, efa-6, cand-1, cnk-1, vbh-1,
Y55B1AR.2, znfx-1, him-1, sep-1, atl-1, scc-2, lst-6, Y79H2A.3, hpo-11, hcp-1, dhhc-8, rde-12, ecps-1, Y48G1C.8, nhl-2, F54B3.1, ced-3, dip-2, cbp-1, mtm-10, Y57A10A.31, reps-1, trr-1, set-16, kin-4,
attf-3, ZK688.5, snf-6, maco-1, atm-1, athp-1, pad-1, fnip-2, smc-3, Y50D7A.8, max-2, Y41D4B.4, inpp-4B, let-765, rabx-5, vps-50, sam-10, W04A8.6, mig-38, mask-1, zyg-9, dna-2, C10G11.6, rrf-3, slmp-1,
eel-1, bath-40, egl-27, bris-1, dcaf-1, unc-40, smc-6, zfp-1, taf-2, denn-4, parp-1, pqn-87, gld-4, par-3, npp-14, rbm-26, nos-3, F41H10.3, met-2, depd-5, C32D5.10, dog-1, T19B4.5, ttc-7, npp-7,
usp-48, spk-1, cogc-1, pod-1, M04F3.5, pole-1, rbc-2, set-9, pdzd-8, zyg-8, D1044.6, Y53F4B.9, sax-7, phka-1, nmy-2, let-711, Y71G12B.13, dhc-1, dgk-4, ubxn-3, ssl-1, scc-3, ptc-1, pis-1, lin-41,
T11G6.5, arid-1, pifk-1A, ani-1, larp-1, vps-15, gex-3, mrck-1, R06F6.8, phkb-1, K05C4.4, hum-2, ints-1, B0511.12, gap-3, rin-1, ama-1, T24B8.7, ints-2, chc-1, npp-3, M03C11.3, lin-36, T23H2.3, zfr-1,
cul-3, hrpu-1, gls-1, rga-4, let-526, magu-1, unc-34, xpc-1, R119.1, npp-12, msh-6, nefr-1, bltp-2, hecd-1, ztf-20, znf-236, M106.2, Y56A3A.16, npp-9, C50F2.2, tat-3, wrn-1, mel-11, mrp-7, npp-21,
sel-5, Y75B8A.13, cip-2A, sec-16A.1, vab-1, K12D12.5, wnk-1, npp-6, pqn-20, lat-1, mel-28, ppm-1.D, gsox-1, wve-1, pcf-11, C14B1.7, Y35H6.3, Y59A8B.21, xpd-1, tsct-2, psme-4, clk-2, cmtr-1, smc-4, picd-1
